Organism: Homo sapiens
Source: DSigDB
Evidence: ChEMBL activity

Targets (3):
- CYP2C9 (cytochrome P450 family 2 subfamily C member 9): AC50 3981.07 nM; Potency 3981.1 nM
- CYP3A4 (cytochrome P450 family 3 subfamily A member 4): AC50 12589.2 nM; Potency 12589.3 nM
- HPGD (15-hydroxyprostaglandin dehydrogenase): Potency 11220.2 nM

Compound: BW 373U86
